Set: FAR2
Species: Homo sapiens
Database: Harmonizome dataset Pathway Commons Protein-Protein Interactions
Description: fatty acyl CoA reductase 2. This gene belongs to the short chain dehydrogenase/reductase superfamily. It encodes a reductase enzyme involved in the first step of wax biosynthesis wherein fatty acids are converted to fatty alcohols. The encoded peroxisomal protein utilizes saturated fatty acids of 16 or 18 carbons as preferred substrates. Alternatively spliced transcript variants have been observed for this gene. Related pseudogenes have been identified on chromosomes 2, 14 and 22. [provided by RefSeq, Nov 2012] (NCBI Entrez Gene Database, 55711)
Link: http://www.ncbi.nlm.nih.gov/gene/55711
Set type: interacting protein
Association: protein-protein associations from low-throughput or high-throughput protein-protein interaction data
Measurement: association by data aggregation

Genes (198):
ACADVL, ACBD5, ACP1, ACSL3, ACSL5, ACTB, ADAP1, ADD1, ADD3, AGPS, AHNAK, AIP, AKT1, ALDH1B1, AP1B1, AP2B1, AP3S1, ARCN1, ARF3, ARF4, ARF5, ARF6, ARHGAP1, ARHGAP8, ARL1,
ATP1A1, B3GAT3, BZW1, BZW2, CAPZA1, CAPZB, CD9, CDH1, CDK1, CFL1, CHMP2A, CHMP4B, CLIC1, CLTC, CNN2, CNOT9, COPA, COPB1, COPB2, CPT1A, CSE1L, CTNNB1, CTNND1, CUL3, CYFIP1,
CYTH1, CYTH2, CYTH3, DIAPH1, DNM2, DRG1, DSTN, DTYMK, DUSP23, DYNC1H1, DYNC1I2, DYNC1LI2, ECPAS, EHD1, EHD4, EPB41L2, EPCAM, ERAP1, ESYT1, ETHE1, FANCI, FASN, FDFT1, FNTA, G3BP1,
G6PD, GAPDH, GCN1, GNPAT, HADHA, HADHB, HLA-A, HLA-B, HLA-H, HSD17B4, HSDL2, IQGAP1, ITGA6, ITGB1, ITGB4, KIF5B, KPNB1, KRAS, LBR, LDHA, LGALS3, LGALS4, LLGL2, LRPPRC, LRRC59,
MAPK1, MARCKSL1, MX1, MYH14, MYH9, MYO18A, MYO1E, NAA15, NACA, NIPSNAP1, NIPSNAP2, NSDHL, NSF, NTPCR, NUDT4, PDS5A, PDZD8, PFKL, PFKP, PGAM1, PHB1, PHGDH, PHLDB1, PIGS, PITPNB,
PKM, PKN2, PLEK2, PLLP, PLS1, POTEE, PPP1CA, PTGES2, PTPN9, RAB11A, RAB6A, RABL6, RAC2, RALA, RALB, RAN, RANBP1, REPS1, RHEB, RPN1, RPN2, RRAS, SAR1A, SARNP, SCCPDH,
SCP2, SEC22B, SEPTIN11, SEPTIN2, SEPTIN7, SEPTIN9, SFXN1, SGPL1, SLC25A1, SLC25A24, SLC25A3, SLC25A5, SNAPIN, SNX5, SPTAN1, SPTBN1, SQOR, SRP54, SRP72, SRP9, SRPK1, SSRP1, STARD10, STXBP5, TAGLN2,
TBC1D4, TFRC, TLN1, TMEM109, TMEM33, TMOD2, TMOD3, TPD52, TPD52L2, TPM3, TRIM28, TSPAN8, TTC39B, UBC, UBD, UBE2N, UCK2, VPS51, VSNL1, VTA1, XPO1, XPO7, ZC3H15
